# Transient Neonatal Hyperparathyroidism

Organism: Rattus norvegicus
Source: Rat Genome Database disease ontology annotations
Evidence codes: ISO sequence orthology

A disease characterized by interference with placental maternal-fetal calcium transport, causing fetal calcium deficiency resulting in hyperparathyroidism and metabolic bone disease. Affected infants present at birth with prenatal fractures, shortened ribs, and bowing of long bones, as well as respiratory and feeding difficulties. Postnatal recovery or improvement is observed once calcium is provided orally.

Genes annotated directly (1):
- Trpv6 (transient receptor potential cation channel, subfamily V, member 6): ISO from OMIM; ISO from ClinVar PMID:25741868

Identifier: DOID:9004047
Synonyms: HRPTTN; TRPV6-RELATED CONDITION
Parent terms: is a hyperparathyroidism
